positive regulation of lymphocyte mediated immunity
Homo sapiens, Gene Ontology annotations

Any process that activates or increases the frequency, rate, or extent of lymphocyte mediated immunity.

Identifier: GO:0002708
Synonyms: up regulation of lymphocyte mediated immunity; up-regulation of lymphocyte mediated immunity; upregulation of lymphocyte mediated immunity
Parent terms: is a positive regulation of leukocyte mediated immunity; is a regulation of lymphocyte mediated immunity
Regulates: positively regulates lymphocyte mediated immunity
Child terms with annotated genes: positive regulation of T cell mediated immunity (67); positive regulation of B cell mediated immunity (26); positive regulation of natural killer cell mediated immunity (31)
Aspect: biological process
Evidence codes: IEA electronic annotation

Genes annotated directly (1):
- IL12B (interleukin 12B): involved in, IEA

Further genes annotated to more specific terms (107):
AP1G1 ARID5A AZGP1 B2M BTK CADM1 CD160 CD1A CD1B CD1C CD1D CD1E CD226 CD55 CD7 CD81 CLCF1 CLNK CRTAM CYRIB DENND1B FADD FBXO38 FZD5 HLA-A
HLA-B HLA-C HLA-DRA HLA-DRB1 HLA-DRB3 HLA-E HLA-F HLA-G HLA-H HMCES HSPD1 IL12A IL12RB1 IL18 IL18R1 IL1B IL1R1 IL21 IL23A IL23R IL4 IL40 IL6 KIR2DL4 KLHL22
KLRC1 KLRC2 KLRC3 KLRC4 KLRD1 KLRK1 KMT5B KMT5C LAMP1 MAD2L2 MALT1 MAP3K7 MLH1 MR1 MSH2 NCR3 NECTIN2 NLRP3 NMU PAXIP1 PIK3C3 PMS2 PRKAA1 PRKCZ PVR
RAET1E RAET1G RAET1L RASGRP1 RASGRP4 RIF1 RSAD2 SECTM1 SH2D1B SHLD1 SHLD2 SHLD3 SLAMF1 SLAMF6 SLC22A13 STX7 TBX21 TFRC TGFB1 TNFSF13 TNFSF4 TP53BP1 TRAF2 TRAF6 TREM2
ULBP1 ULBP2 ULBP3 XCL1 YWHAG ZBTB1 ZP3
